Organism: Gallus gallus
Source: Gene Ontology annotations
Aspect: biological process
Evidence codes: IEA electronic annotation

Genes annotated directly (1):
- CBX2 (chromobox 2): involved in, IEA

Further genes annotated to more specific terms (55):
A0A8V1A4K2, ADAM20, ADAM20L, ADAM32, ADAM32L1, ADAM32L2, ADGRG1, AMBRA1, AMH, AR, C18orf63, CEBPB, CYP19A1, DMRT1, EIF2B2, EIF2B4, EIF2B5, FGF8, FGF9, FSHB, FSHR, FZD4, GATA3, GATA4, GATA6,
HYAL3, INHBA, IRX5, KIT, LEP, LHCGR, LHFPL2, LRP2, LRRC6, MAMLD1, NKX3-1, NPPC, NPR2, NR2F2, NR5A1, NRIP1, NUP107, QSOX2, RARA, SALL1, SIX5, SLIT2, SLIT3, SOX9, SRD5A2,
TCF21, TFAP2C, TGFB1, TGFB2, WT1

GO term: development of primary sexual characteristics
The process whose specific outcome is the progression of the primary sexual characteristics over time, from their formation to the mature structures. The primary sexual characteristics are the testes in males and the ovaries in females and they develop in response to sex hormone secretion.
Identifier: GO:0045137
Parent terms: is a developmental process involved in reproduction; part of multicellular organism development; part of sex differentiation
Child terms with annotated genes: gonad development (54); development of primary female sexual characteristics (25); development of primary male sexual characteristics (33)
